Liver-nk cell
Homo sapiens, Harmonizome dataset Tabula Sapiens Gene-Cell Associations

nk cell from liver associated with CL_0000623 (Tabula Sapiens)

Set type: cell type
Association: gene-cell type associations by differential expression of gene across cell types
Measurement: gene expression by RNA-seq

Genes (100):
- IL2RB (interleukin 2 receptor subunit beta)
- XCL1 (X-C motif chemokine ligand 1)
- KLRF1 (killer cell lectin like receptor F1)
- RDM1 (RAD52 motif containing 1)
- FASLG (Fas ligand)
- CSF2 (colony stimulating factor 2)
- GZMA (granzyme A)
- NCR1 (natural cytotoxicity triggering receptor 1)
- SH2D1B (SH2 domain containing 1B)
- NKG7 (natural killer cell granule protein 7)
- MLC1 (modulator of VRAC current 1)
- NMUR1 (neuromedin U receptor 1)
- TKTL1 (transketolase like 1)
- XCL2 (X-C motif chemokine ligand 2)
- S1PR5 (sphingosine-1-phosphate receptor 5)
- CD160 (CD160 molecule)
- SLFN13 (schlafen family member 13)
- IFNG (interferon gamma)
- EOMES (eomesodermin)
- ASPM (assembly factor for spindle microtubules)
- CCL4 (C-C motif chemokine ligand 4)
- GRIK4 (glutamate ionotropic receptor kainate type subunit 4)
- KIF2C (kinesin family member 2C)
- TYMS (thymidylate synthetase)
- KLRC1 (killer cell lectin like receptor C1)
- TNFSF14 (TNF superfamily member 14)
- KLRD1 (killer cell lectin like receptor D1)
- MYBL1 (MYB proto-oncogene like 1)
- FBXO43 (F-box protein 43)
- TOP2A (DNA topoisomerase II alpha)
- CENPU (centromere protein U)
- KIFC1 (kinesin family member C1)
- CD247 (CD247 molecule)
- STMN1 (stathmin 1)
- KIF15 (kinesin family member 15)
- FANCI (FA complementation group I)
- SMC1B (structural maintenance of chromosomes 1B)
- GZMB (granzyme B)
- NUF2 (NUF2 component of NDC80 kinetochore complex)
- KIF14 (kinesin family member 14)
- UHRF1 (ubiquitin like with PHD and ring finger domains 1)
- CENPK (centromere protein K)
- COLQ (collagen like tail subunit of asymmetric acetylcholinesterase)
- CDCA8 (cell division cycle associated 8)
- SH2D1A (SH2 domain containing 1A)
- NUSAP1 (nucleolar and spindle associated protein 1)
- RAD51AP1 (RAD51 associated protein 1)
- CKAP2L (cytoskeleton associated protein 2L)
- ADAMTS17 (ADAM metallopeptidase with thrombospondin type 1 motif 17)
- CENPF (centromere protein F)
- TCF19 (transcription factor 19)
- MKI67 (marker of proliferation Ki-67)
- RRM2 (ribonucleotide reductase regulatory subunit M2)
- UBE2C (ubiquitin conjugating enzyme E2 C)
- MATK (megakaryocyte-associated tyrosine kinase)
- CD7 (CD7 molecule)
- IL12RB2 (interleukin 12 receptor subunit beta 2)
- NCAPG (non-SMC condensin I complex subunit G)
- CD38 (CD38 molecule)
- CDK1 (cyclin dependent kinase 1)
- CDCA5 (cell division cycle associated 5)
- GTSE1 (G2 and S-phase expressed 1)
- CLSPN (claspin)
- TPX2 (TPX2 microtubule nucleation factor)
- HENMT1 (HEN methyltransferase 1)
- SMC4 (structural maintenance of chromosomes 4)
- CDCA2 (cell division cycle associated 2)
- KIF11 (kinesin family member 11)
- ASF1B (anti-silencing function 1B histone chaperone)
- CENPN (centromere protein N)
- HMMR (hyaluronan mediated motility receptor)
- CRTAM (cytotoxic and regulatory T cell molecule)
- NCAPG2 (non-SMC condensin II complex subunit G2)
- EZH2 (enhancer of zeste 2 polycomb repressive complex 2 subunit)
- TNFRSF9 (TNF receptor superfamily member 9)
- HSH2D (hematopoietic SH2 domain containing)
- PRC1 (protein regulator of cytokinesis 1)
- NDC80 (NDC80 kinetochore complex component)
- MAD2L1 (mitotic arrest deficient 2 like 1)
- FANCA (FA complementation group A)
- ZNF367 (zinc finger protein 367)
- SAMD3 (sterile alpha motif domain containing 3)
- ZWINT (ZW10 interacting kinetochore protein)
- PLK4 (polo like kinase 4)
- CDKN3 (cyclin dependent kinase inhibitor 3)
- B3GNT7 (UDP-GlcNAc:betaGal beta-1,3-N-acetylglucosaminyltransferase 7)
- ESCO2 (establishment of sister chromatid cohesion N-acetyltransferase 2)
- ARK2C (arkadia (RNF111) C-terminal like ring finger ubiquitin ligase 2C)
- SLA2 (Src like adaptor 2)
- GNLY (granulysin)
- RAD51 (RAD51 recombinase)
- SPC25 (SPC25 component of NDC80 kinetochore complex)
- ZNF726 (zinc finger protein 726)
- WDR76 (WD repeat domain 76)
- PTGDR (prostaglandin D2 receptor)
- CCNA2 (cyclin A2)
- AURKB (aurora kinase B)
- ATAD2 (ATPase family AAA domain containing 2)
- NR4A2 (nuclear receptor subfamily 4 group A member 2)
- HJURP (Holliday junction recognition protein)
